Multinodular Goiter
Homo sapiens, Harmonizome dataset DisGeNET Gene-Disease Associations

A goiter characterized by a multinodular enlargement of the thyroid gland. (Human Disease Ontology, DOID_0050489)

Link: https://www.disgenet.org/browser/0/1/0/C0342208
Set type: disease
Association: gene-disease associations curated from genetic association studies
Measurement: genetic association by data aggregation from genome-wide association and other genetic association studies

Genes (47):
ALB, ALMS1, CALCA, CCDC6, CCL4, CCL4L1, CCL4L2, CCL5, CD274, CLDN1, CLDN7, CLTC, CPAP, CXCL10, CXCL8, CYP24A1, DGCR8, DICER1, F9, FLVCR1, FOXE1, GNAS, HLA-C, ID1, IGF1,
IGFBP3, IL13, IL15, IL16, KEAP1, KLLN, KRT19, LGALS3, MMP9, NKX2-1, PDCD1LG2, PTCH1, RET, SASH1, SEL1L, SLC4A1, SOST, TAS2R38, TG, TPO, TRIM24, TSHR
